GO term: ribosome disassembly
Species: Gallus gallus
Database: Gene Ontology annotations
Description: The disaggregation of a ribosome into its constituent components; includes the dissociation of ribosomal subunits.
Identifier: GO:0032790
Parent terms: is a organelle disassembly
Child terms with annotated genes: rescue of stalled cytosolic ribosome (31)
Aspect: biological process
Evidence codes: IBA biological aspect of ancestor; IEA electronic annotation; ISS sequence or structural similarity

Genes annotated directly (5):
- ASCC3 (activating signal cointegrator 1 complex subunit 3): involved in, ISS; IEA
- GFM2 (G elongation factor mitochondrial 2): involved in, IEA; IBA
- PELO (pelota mRNA surveillance and ribosome rescue factor): involved in, IEA; ISS
- UFL1 (UFM1 specific ligase 1): involved in, IEA; ISS
- UFSP2 (UFM1 specific peptidase 2): involved in, IEA; ISS

Genes annotated directly: involved in, IEA (8):
- ABCE1 (ATP binding cassette subfamily E member 1 (L blood group))
- ASCC2 (activating signal cointegrator 1 complex subunit 2)
- CDK5RAP3 (CDK5 regulatory subunit associated protein 3)
- DDRGK1 (DDRGK domain containing 1)
- EIF2D (eukaryotic translation initiation factor 2D)
- MTIF3 (mitochondrial translational initiation factor 3)
- RNF10 (ring finger protein 10)
- TRIP4 (thyroid hormone receptor interactor 4)

Further genes annotated to more specific terms (22):
- ANKZF1 (ankyrin repeat and zinc finger domain containing 1)
- EIF4E2 (eukaryotic translation initiation factor 4E family member 2)
- GCN1 (GCN1, eIF2 alpha kinase activator homolog)
- GIGYF2 (GRB10 interacting GYF protein 2)
- KLHDC10 (kelch domain containing 10)
- LTN1 (listerin E3 ubiquitin protein ligase 1)
- MRPL58 (mitochondrial ribosomal protein L58)
- MTRES1 (mitochondrial transcription rescue factor 1)
- MTRFR (mitochondrial translation release factor in rescue)
- NEMF (nuclear export mediator factor)
- RACK1 (receptor for activated C kinase 1)
- RCHY1 (ring finger and CHY zinc finger domain containing 1)
- RNF14 (ring finger protein 14)
- RNF25 (ring finger protein 25)
- SAYSD1 (SAYSVFN motif domain containing 1)
- SKIV2L (Ski2 like RNA helicase)
- TCF25 (transcription factor 25)
- TRNT1 (tRNA nucleotidyl transferase 1)
- TTC37 (tetratricopeptide repeat domain 37)
- USP10 (ubiquitin specific peptidase 10)
- WDR61 (WD repeat domain 61)
- ZNF598 (zinc finger protein 598)
